Organism: Mus musculus
Source: Mouse Genome Informatics, Mammalian Phenotype annotations of single-gene genotypes

Genes whose perturbation gives this phenotype (3):
- Krt18 (keratin 18): Krt18<tm1Tmm>/Krt18<tm1Tmm> PMID:27689336; Krt18<tm1Tmm>/Krt18<+> PMID:27689336
- Pmm2 (phosphomannomutase 2): Pmm2<tm1.1Jins>/Pmm2<tm2.1Jins> PMID:27053713
- Lgals3 (lectin, galactose binding, soluble 3): Lgals3<tm1Ftl>/Lgals3<tm1Ftl> PMID:17029217

Phenotype: Mallory bodies
stereotypical manifestations of hepatocyte injury that present as cytoplasmic inclusion bodies consisting of intermediate filament components (e.g., modified cytokeratins, chaperones and protein degradation machinery)
Identifier: MP:0014045
Synonyms: Mallory body; Mallory's hyaline; Mallory-Denk bodies; Mallory-Denk body
Parent terms: is a abnormal hepatocyte morphology
